Mature osns, Epithelium
Mus musculus, singleCellBase

Papers: Olfactory Stimulation Regulates the Birth of Neurons That Express Specific Odorant Receptors
Tissue: Epithelium

Markers, PMID 33027656 (1):
- Omp (olfactory marker protein)
